Organism: Homo sapiens
Source: Harmonizome
Statements describing functions of genes distilled from biomedical publications

phlda1: AURKA, ITGA2, ITGA6, MYCN, PHLDA1, TP53
  pleckstrin homology-like domain, family A, member 1. This gene encodes an evolutionarily conserved proline-histidine rich nuclear protein. The encoded protein may play an important role in the anti-apoptotic effects of insulin-like growth factor-1. [provided by RefSeq, Jul 2008] (NCBI Entrez Gene Database, 22822)
dttp: POLI, SAMHD1, TK1, TK2
globo: ABCB1, FUT2, GAL3ST3, SRC, UGCG
dipyridamole: DUSP2, MMP9, PRKAB1, SELP, SLC29A1, SLC29A2
  A pyrimidopyrimidine that is 2,2',2'',2'''-(pyrimido[5,4-d]pyrimidine-2,6-diyldinitrilo)tetraethanol substituted by piperidin-1-yl groups at positions 4 and 8 respectively. A vasodilator agent, it inhibits the formation of blood clots. (Chemical Entities of Biological Interest Ontology, CHEBI_4653)
thyrotroph: POU1F1, TGFB2
sorsby: ROR2, TIMP3
ndufs3: GZMA, NDUFA13, NDUFS3
  NADH dehydrogenase (ubiquinone) Fe-S protein 3, 30kDa (NADH-coenzyme Q reductase). This gene encodes one of the iron-sulfur protein (IP) components of mitochondrial NADH:ubiquinone oxidoreductase (complex I). Mutations in this gene are associated with Leigh syndrome resulting from mitochondrial complex I deficiency.[provided by RefSeq, Apr 2009] (NCBI Entrez Gene Database, 4722)
mir146a1: MIR146A, MIR200A
courtship: AVPR1A, SLC6A4
rivaroxaban: F10, F8
vogt: IL7, IL7R
depolarisation: BID, CASP8, CSNK2A1, F2
p140: BRCA1, FIGLA, RELA, RFC1
zbp1: CTNNB1, IFNB1, IGF2BP1, RO60, ZBP1
  Z-DNA binding protein 1. This gene encodes a Z-DNA binding protein. The encoded protein plays a role in the innate immune response by binding to foreign DNA and inducing type-I interferon production. Alternatively spliced transcript variants encoding multiple isoforms have been observed for this gene. [provided by RefSeq, Dec 2011] (NCBI Entrez Gene Database, 81030)
pig8: CHEK1, EI24, VWA5A
pronephros: NPHS1, NPHS2
  1. The primordial kidney; a vestigial excretory structure or its rudiments developing in the embryo at four weeks, before the mesonephros. Although nonfunctional, its duct is later used by the mesonephros, which arises caudal to it. 2. The definitive excretory organ of primitive fishes. (BRENDA Tissue and Enzyme Source Ontology, BTO_0001541)
serine1177: ADRB2, NOS3
scd95: FAS, FASLG
mc2: MC2R, MC4R, MRAP
s26: PRKCA, RPS26
mir422a: CYP7A1, MIR122, MIR215, MIR375, MIR378A, MIR422A
sitosterol: ABCG5, ABCG8, NPC1L1
pecs: ANGPT1, HMOX1
py213: ABI1, ABL1, PIK3R2
trametinib: BRAF, MAP2K1, MAP2K2
  A pyridopyrimidine that is used (as its dimethyl sulfoxide addition compound) for the treatment of patients with unresectable or metastatic melanoma with BRAF V600E or V600K mutations, and who have not received prior BRAF inhibitor treatment. (Chemical Entities of Biological Interest Ontology, CHEBI_75998)
papa: PSTPIP1, TERT
man9glcnac2: EDEM2, IL1RN
underdeveloped: CFTR, COMT, CYP3A4, EN2, MID1
vit: ICAM1, PTH
k27: DELEC1, KDM6A

Collection: GeneRIF Biological Term Annotations
